NCI-H1781
Homo sapiens, Harmonizome dataset COSMIC Cell Line Gene CNV Profiles

disease: adenocarcinoma; bronchoalveolar carcinoma (lung primary) (Cell Line Ontology, CLO_0008018)

Set type: cell line
Association: gene-cell line associations by copy number variation of gene across cell lines
Measurement: copy number variation by microarray

High copy number (377):
FLJ37035, MMP21, MIR4484, TEX36, LOC283038, BCCIP, UROS, FBXO45, RNF168, SNORA2B, WDR53, NCBP2, TM4SF19-DYNLT2B, DYNLT2B, PCYT1A, TFRC, LINC00885, UBXN7, TM4SF19, ZDHHC19, NCBP2AS2, CEP19, SLC51A, PAK2, SENP5,
PIGZ, PIGX, ARC, ADGRB1, TIGD5, PSCA, LINC00051, TSNARE1, MROH6, LINC02878, EEF1D, LYNX1, SLURP1, LY6D, ZNF707, LY6K, LOC100288181, SACK1H, JRK, RHPN1-AS1, CCDC166, ZC3H3, LRFN5, GSDMD, MAPK15,
PYCR3, LYPD2, GFUS, THEM6, RHPN1, MIR4472-1, MAFA, MIR4664, GPIHBP1, PUF60, MIR937, NRBP2, EPPK1, SCRIB, CYP11B1, GLI4, ZNF623, GML, ZFP41, ZNF696, TOP1MT, RPL8, MROH5, GPT, MIR661,
PPP1R16A, ZNF7, LY6E, RECQL4, ZNF34, ZNF250, SLC33A2, CDC42P3, LY6S-AS1, COMMD5, LY6E-DT, ZNF16, ZNF251, LRRC14, C8orf82, ZNF252P-AS1, ARHGAP39, ZNF252P, TMED10P1, PTP4A3, ZNF517, LRRC24, TRAPPC6B, CATSPERQ, SEC23A,
FOXH1, ADCK5, FBXL6, KIFC2, SCRT1, PLEC, MIR939, VPS28, GEMIN2, MIR1234, CFL2, SLC52A2, MIA2, CPSF1, PARP10, LY6H, ZFTRAF1, SLC39A4, TONSL, GPR20, PNN, SNX6, MIMS2, IGBP1P1, EAPP,
SRP54, LINC00639, SPTSSA, FAM177A1, AURKA, BAZ1A, CLEC14A, PSMA6, SLC45A4, PRORP, PPP2R3C, CSTF1, SSTR1, CASS4, NFKBIA, FOXA1, MIR4503, TTC6, LINC00609, MC3R, PTCSC3, RALGAPA1, BRMS1L, INSM2, DENND3,
DPM1, KCNG1, NKX2-8, SLC25A21-AS1, CHRAC1, PAX9, MIPOL1, NKX2-1, MOCS3, AGO2, ADNP, SFTA3, MIR3194, MBIP, KCNK9, ATP9A, SALL4, NFATC2, TRAPPC9, SLC25A21, PTK2, CBLN4, DPPA3, COL22A1, ZFP64,
FAM135B, DOK5, MIR30D, MIR30B, KHDRBS3, ST3GAL1, MIR4756, LOC286094, CYP24A1, TSHZ2, ZFAT-AS1, PFDN4, ZFAT, BCAS1, SUMO1P1, ZNF217, SRD5A1, LRRC14B, NSUN2, PLEKHG4B, MIR4635, IRX2, PDCD6, UBE2QL1, IRX2-DT,
CCDC127, IRX4, SLC12A7, NKD2, LOC100506688, LINC00536, MIR4457, EXOC3-AS1, SDHA, CLPTM1L, AHRR, MIR4277, MED10, LINC02145, HHLA1, NDUFS6, CEP72, SLC6A19, MIR4454, TRIP13, LOC100996325, MRPL36, TPPP, SLC9A3, SLC9A3-OT1,
MIR4456, EXOC3, SLC6A3, LPCAT1, IRX1, SLC6A18, SDHAP3, TERT, CFAP90, ADAMTS16, LOC728613, EFR3A, OC90, MARCHF6, ROPN1L, ROPN1L-AS1, ATPSCKMT, ANKRD33B, DSCC1, ZDHHC11, FASTKD3, DAP, TAF2, CCT5, CMBL,
MTRR, LOC729506, MIR4458, MIR4636, MIR5194, BASP1-AS1, ASAP1-IT1, RETREG1, SNORD123, MARCHF11, BASP1, ASAP1, CYRIB, ZNF622, TAS2R1, SEMA5A, ADCY8, MYO10, LOC401177, ZHX2, ANKH, GSDMC, DNAH5, DERL1, OTULINL,
MIR4637, SACK1A, SACK1A-AS1, LOC100130744, MIR4663, TRIO, DEPTOR, C8orf76, RNF139, FBXL7, KLHL38, HAS2-AS1, ZHX1, NTAQ1, HAS2, SNTB1, FBXO32, ATAD2, TYW2, MTBP, MTSS1, TMEM65, ANXA13, TATDN1, NDUFB9,
COL14A1, FAM91A1, FER1L6-AS1, MRPL13, ZNF572, SNORA31, FER1L6, SQLE, WASHC5, NSMCE2, LOC340107, TRIB1, CCDC26, LINC00861, SNORA25, LRATD2, DHX32, FANK1, ADAM12, FANK1-AS1, PCAT1, CYP11B2, C8orf33, FBXO33, GPAA1,
GRINA, OPLAH, MAF1, HSF1, DGAT1, MROH1, CYC1, EXOSC4, SPATC1, WDR97, SHARPIN, LOC100288846, BOP1, MIR1206, MIR1208, MIR1205, MIR1207, LINC02912, CCAT1, NDRG1, POU5F1B, SLA, CCN4, MIR4278, TENT4A,
HPYR1, DNAAF11, BRD9, LOC442132, PHF20L1, TRPS1, TMEM71, ADCY2, KCNQ3, TG, LOC285692, CTNND2, PRDM9, CDH10, PMCHL1, CDH9, GUSBP1, CDH12, CDH18, IGHG1, IGHE, IGHD, ADAM6, FAM30A, LINC00226,
MIR1204, PVT1

Low copy number (23):
- OR52M1 (olfactory receptor family 52 subfamily M member 1)
- GOLGA8T (golgin A8 family member T)
- ULK4P3 (ULK4 pseudogene 3)
- LINC02249 (long independently transcribed non-coding RNA 2249)
- MIR614 (microRNA 614)
- RPL13AP20 (ribosomal protein L13a pseudogene 20)
- GPRC5A (G protein-coupled receptor class C group 5 member A)
- EMB (embigin)
- IRF8 (interferon regulatory factor 8)
- DEFB4A (defensin beta 4A)
- FAM90A7 (family with sequence similarity 90 member A7)
- FAM90A10 (family with sequence similarity 90 member A10)
- DEFB107B (defensin beta 107B)
- SPAG11A (sperm associated antigen 11A)
- DEFB107A (defensin beta 107A)
- DEFB105A (defensin beta 105A)
- ZNF705B (zinc finger protein 705B)
- DEFB104B (defensin beta 104B)
- DEFB106A (defensin beta 106A)
- DEFB4B (defensin beta 4B)
- SPAG11B (sperm associated antigen 11B)
- DEFB103A (defensin beta 103A)
- ALG1L2 (ALG1 chitobiosyldiphosphodolichol beta-mannosyltransferase like 2)
